neurofibromatosis
Rattus norvegicus, Alliance of Genome Resources disease annotations

A group of disorders characterized by an autosomal dominant pattern of inheritance with high rates of spontaneous mutation and multiple neurofibromas or neurilemmomas. NEUROFIBROMATOSIS 1 (generalized neurofibromatosis) accounts for approximately 95% of cases, although multiple additional subtypes (e.g., NEUROFIBROMATOSIS 2, neurofibromatosis 3, etc.) have been described. (From Neurochirurgie 1998 Nov;44(4):267-72)

Identifier: DOID:8712
Synonyms: Multiple Neurofibroma; multiple neurofibromas; neurofibromatoses; neurofibromatosis syndrome; neurofibromatosis syndromes
Parent terms: is a autosomal dominant disease; is a RASopathy; is a Nervous System Heredodegenerative Disorders; is a Neurocutaneous Syndromes; is a Hereditary Neoplastic Syndromes; is a neurofibroma
Child terms with annotated genes: neurofibromatosis 1 (3); neurofibromatosis-Noonan syndrome (1); schwannomatosis (5)
Evidence codes: IEA electronic annotation

Associated genes (5):
- Nme1 (NME/NM23 nucleoside diphosphate kinase 1): implicated via orthology, IEA based on awd (Dme)
- Prune1 (prune exopolyphosphatase 1): implicated via orthology, IEA based on pn (Dme)
- Nme2-ps1 (NME/NM23 nucleoside diphosphate kinase 2, pseudogene 1): implicated via orthology, IEA based on awd (Dme)
- Nme2 (NME/NM23 nucleoside diphosphate kinase 2): implicated via orthology, IEA based on awd (Dme)
- Nf1 (neurofibromin 1): implicated via orthology, IEA based on IRA1 (Sce), IRA2 (Sce), Nf1 (Dme)

Further genes annotated to more specific terms (6):
- Lztr1 (leucine zipper like post translational regulator 1)
- Smarcb1 (SWI/SNF related BAF chromatin remodeling complex subunit B1)
- Bglap (bone gamma-carboxyglutamate protein)
- Coq6 (coenzyme Q6 monooxygenase)
- Nf2 (NF2, moesin-ezrin-radixin like (MERLIN) tumor suppressor)
- Vegfa (vascular endothelial growth factor A)
